Organism: Homo sapiens
Source: GenCC gene-disease validity submissions

Genes (1):
- JAK3 (Janus kinase 3): definitive (autosomal recessive, ClinGen) PMID:7481768 PMID:7659163; strong (autosomal recessive, Labcorp Genetics (formerly Invitae)) PMID:7481768 PMID:11668621; definitive (autosomal recessive, Laboratory for Molecular Medicine); supportive (autosomal recessive, Orphanet); 2 more

Disease: T-B+ severe combined immunodeficiency due to JAK3 deficiency
Identifier: MONDO:0010938
